Pathway: Depurination
Species: Rattus norvegicus
Database: Reactome, Enrichment Map gene sets
Identifier: 10184205
Note: members projected from human orthologs

Genes (26):
H2bc1, Terf1, Ogg1, H2bc12, Hist1h2bo, H2ac18, Hist1h2bc, H2bc27, Terf2ip, Neil3, H2az2, H4c1, Hist1h2bq, Mpg, Mutyh, Pot1, Acd, H2ax, ENSRNOG00000062927, H2aj, Terf2, Tinf2, ENSRNOG00000066901, H2ac10, H2ac4,
H2ab2
